GO term: sensory perception of sweet taste
Species: Macaca mulatta
Database: Gene Ontology annotations
Description: The series of events required to receive a sweet taste stimulus, convert it to a molecular signal, and recognize and characterize the signal. This is a neurological process.
Identifier: GO:0050916
Synonyms: sweet taste perception
Parent terms: is a sensory perception of taste
Child terms with annotated genes: detection of chemical stimulus involved in sensory perception of sweet taste (2)
Aspect: biological process
Evidence codes: IBA biological aspect of ancestor; IEA electronic annotation

Genes annotated directly (5):
- CALHM1 (calcium homeostasis modulator 1): involved in, IEA
- GNAT3 (G protein subunit alpha transducin 3): involved in, IBA
- TAS1R3 (taste 1 receptor member 3): involved in, IBA; IEA
- TAS1R2 (taste 1 receptor member 2): involved in, IBA; IEA
- RGS21 (regulator of G protein signaling 21): involved in, IEA
